Organism: Sus scrofa
Source: Gene Ontology annotations
Aspect: biological process
Evidence codes: IEA electronic annotation

Genes annotated directly (2):
- SCN3B (sodium voltage-gated channel beta subunit 3): involved in, IEA
- HCN4 (hyperpolarization activated cyclic nucleotide gated potassium channel 4): involved in, IEA

GO term: SA node cell action potential
An action potential that occurs in a sinoatrial node cardiac muscle cell.
Identifier: GO:0086015
Synonyms: SA node cardiac muscle cell action potential; SAN cardiac muscle cell action potential; sinoatrial node cardiac muscle cell action potential
Parent terms: is a cardiac muscle cell action potential; part of SA node cell to atrial cardiac muscle cell signaling
Child terms with annotated genes: membrane depolarization during SA node cell action potential (1)
